Organism: Homo sapiens
Source: ChEA3 tissue library, muscle
Content: genes co-expressed with the factor in samples of this tissue

Co-expressed genes (298):
TIA1, MEX3A, PHC1, IGSF3, VANGL2, PTPRD, SPIN4, MAGED2, HMGN1, ARL5B, PBX2, H3-3A, SMO, ISYNA1, HDAC2, NASP, SMARCC1, HOOK1, ATXN7L3B, ZBTB5, ZCCHC3, MACROH2A2, CPSF6, STK26, NAB1,
HNRNPDL, DCAF7, SUCO, MACROH2A1, TGIF2, PRDM11, CTPS2, MSH2, PNMA8A, IGF2BP1, SMARCA1, NONO, FAM169A, RPL5, KHDRBS1, ZC4H2, SALL2, CBX2, GNAS, MARCKSL1, TRIM24, HNRNPA1, RBBP4, ADGRL1, NXPH2,
TOP2B, ASXL3, PHF21B, KCTD15, INTS6L, BCL9, NINL, TDRP, ANP32A, DSG2, CNOT6, YWHAZ, KCNMB4, TMPO, DSC2, FBN3, HMGB3, RAP2C, RIMKLB, MSH6, PABPC4L, STMN1, LDHB, SCML2, MATR3,
CSRNP3, N4BP2, EDNRA, PNN, CDC23, SEPTIN3, CRISPLD1, SMARCE1, FRMD4B, CCNJ, PJA1, PLEKHG4B, CDS1, TSPAN12, C5orf24, NUDT21, CEP57, MBTD1, HNRNPK, NSUN7, FXYD6, SINHCAF, HNRNPA3, TEAD2, MYEF2,
HIC2, EFNB3, MCM3, SIKE1, WDR6, RBM12, PANK3, SGPL1, PRRC2B, GRIP1, CERS6, LRRC1, POGK, IGF2BP3, TCAF1, PHF6, NOL4L, DNAJC6, GPRASP2, PURG, DHX9, MARK1, NAP1L3, USP51, ARHGAP42,
ZNF618, FAAH2, SPIN1, ZNF334, NSD2, SRSF11, DMRTC1B, KDM1A, NEK3, RNF2, PATZ1, HNRNPA0, ADNP, RYBP, IPO9, ARHGAP19, ZMYM3, ADGRL3, NLGN3, LIN9, SF3B1, ADNP2, SRSF3, MGAT3, PLEKHA8,
CTNND1, NYNRIN, AKIRIN1, PRMT6, F7, SDK2, ITM2C, LRATD2, ARID1A, SPSB4, IREB2, MDFI, CDC42BPG, TOMM20, GLI3, EPB41L3, ZNRF3, CBX5, FREM1, ABI2, PSIP1, LSM14A, RBBP7, RMI2, LINGO1,
CNTN5, CCDC8, AFDN, DLG3, FRAS1, CHD4, ZBTB34, EZR, CPXM1, CCDC14, MAPRE1, COL4A5, WEE1, BEX4, KIF26B, MTUS2, GXYLT1, FNBP1L, ZNF738, CCNT2, RBFOX2, SPTBN2, DCHS1, ERBB2, NREP,
PALM2AKAP2, HMGB1, NUCKS1, SETD5, NIPSNAP1, ARMCX6, SIPA1L2, RASL11B, PCDH7, USP11, SEPHS1, PLCG1, NAALAD2, ILF3, E2F5, DSC3, GPR37, HIP1, GID8, PARD6G, BEX2, PCDHB2, NUDT10, NEBL, G3BP2,
SHC2, PKN2, MATCAP1, CLTRN, PRICKLE1, CMTM4, NAV2, CYFIP2, HNRNPD, CXXC4, DNMT3B, FGD1, TDG, RP11-350D17.3, CIMAP3, KDM5B, FMR1, EIF3E, CELSR1, ELAVL1, WAC, ZNF521, BMP5, CHKA, ZC2HC1A,
CAMSAP3, PKP2, SMARCAD1, TOPBP1, SORD, COL4A6, MAGEL2, PITPNB, KDM6A, MYL4, HNRNPUL1, QPRT, TCERG1, SUPT16H, CACNG4, LAPTM4B, B3GALNT1, GPR27, ETV1, BMF, EHD4, LMNB1, BCRP3, DENND5B, RTN4R,
LUC7L3, FUBP1, TPM1, VASH1, PAXBP1, EDARADD, TSPYL4, ROBO1, SLC6A2, MAP3K1, CENPVL1, RP11-141O19.1, SOX12, CLGN, VGLL4, TUB, TET3, SMC3, SEPTIN6, CDH2, TSPAN18, SLC38A1, FGFR3

Transcription factor: ZNF711 (ZFX family zinc finger ZNF711)
